abnormal notochord morphology
Mus musculus, Mouse Genome Informatics, Mammalian Phenotype annotations of single-gene genotypes

any structural anomaly of the axial fibrocellular cord in embryos around which develops the vertebral primordia

Identifier: MP:0002825
Parent terms: is a abnormal embryonic tissue morphology
Child terms with annotated genes: absent notochord (18); small notochord (2); persistence of notochord tissue (4); notochord degeneration (7); split notochord (8); truncated notochord (5)

Genes whose perturbation gives this phenotype (38):
- Aktip (AKT interacting protein): Fts/Fts PMID:15789444
- Crb2 (crumbs family member 2): Crb2<tm1Vlcg>/Crb2<tm1Vlcg> PMID:22072575
- Dact1 (dishevelled-binding antagonist of beta-catenin 1): Dact1<tm1Yegc>/Dact1<tm1Yegc> PMID:20145239
- Dll1 (delta like canonical Notch ligand 1): Dll1<tm1Gos>/Dll1<tm1Gos> PMID:12441287
- Dync2li1 (dynein cytoplasmic 2 light intermediate chain 1): Dync2li1<tm1Aar>/Dync2li1<tm1Aar> PMID:15371312
- Etl4 (enhancer trap locus 4): Etl4<Gt(6LSN)6029Gos>/Etl4<Gt(6LSN)6029Gos> PMID:9706697
- f: f/f
- Fn1 (fibronectin 1): Fn1<tm2Hyn>/Fn1<tm2Hyn> PMID:8906418; Fn1<tm3Hyn>/Fn1<tm3Hyn> PMID:8906418
- Foxc1 (forkhead box C1): Foxc1<ch>/Foxc1<ch>
- Foxp4 (forkhead box P4): Foxp4<Gt(RRF116)Byg>/Foxp4<Gt(RRF116)Byg> PMID:22542185
- Gli2 (GLI-Kruppel family member GLI2): Gli2<tm2.1Alj>/Gli2<tm2.1Alj> PMID:11748151; Gli2<tm1Alj>/Gli2<tm2.1Alj> PMID:11748151
- Gt(ROSA)26Sor (gene trap ROSA 26, Philippe Soriano): Gt(ROSA)26Sor<tm3(tetO-EGFP,-RNAi:T)Bgh>/Gt(ROSA)26Sor PMID:22995555
- Hira (histone cell cycle regulator): Hira<tm1Pjs>/Hira<tm1Pjs> PMID:11884616
- Intu (inturned planar cell polarity protein): Intu<tm1.2Aliu>/Intu<tm1.2Aliu> PMID:20067783
- Kdm6a (lysine (K)-specific demethylase 6A): Kdm6a<tm1.2Kaig>/Kdm6a<tm1.2Kaig> PMID:22949634
- Knk: Knk/Knk<+> PMID:19877283
- Mib1 (MIB E3 ubiquitin protein ligase 1): Mib1<tm1Kong>/Mib1<tm1Kong> PMID:16000382
- Mixl1 (Mix paired-like homeobox): Mixl1<tm1Robb>/Mixl1<tm1Robb> PMID:12117810; Mixl1<tm1.1Robb>/Mixl1<tm1.1Robb> PMID:12117810
- Nkx3-2 (NK3 homeobox 2): Nkx3-2<tm1Bobh>/Nkx3-2<tm1Bobh> PMID:10449756; Nkx3-2<tm1Tno>/Nkx3-2<tm1Tno> PMID:10886375
- Nog (noggin): Nog<tm1Amc>/Nog<tm1Amc> PMID:9585504; Nog<tm1Amc>/Nog<tm1Amc> PMID:17260385
- Otx2 (orthodenticle homeobox 2): Otx2<tm1Sla>/Otx2<tm1Sla> PMID:8565836
- Ovol2 (ovo like zinc finger 2): Ovol2<tm1Xdai>/Ovol2<tm1Xdai> PMID:16423343
- Palb2 (partner and localizer of BRCA2): Palb2<Gt(CG0691)Wtsi>/Palb2<Gt(CG0691)Wtsi> PMID:20484223
- Pax1 (paired box 1): Pax1<un-i>/Pax1<un-i> PMID:16093716
- Plpp3 (phospholipid phosphatase 3): Plpp3<tm1Stw>/Plpp3<tm1Stw> PMID:12925589
- Ppp1r35 (protein phosphatase 1, regulatory subunit 35): Ppp1r35<tm1.1(KOMP)Vlcg>/Ppp1r35<tm1.1(KOMP)Vlcg> PMID:32628936
- Pt (pintail): Pt/Pt<+>; Pt/Pt
- Ptk2 (PTK2 protein tyrosine kinase 2): Ptk2<tm1Imeg>/Ptk2<tm1Imeg> PMID:7478517
- Ptpn11 (protein tyrosine phosphatase, non-receptor type 11): Ptpn11<tm1Paw>/Ptpn11<tm1Paw> PMID:9171349
- Rpl38 (ribosomal protein L38): Rpl38<Ts>/Rpl38<+>; Rpl38<Ts>/Rpl38<+> PMID:2980249
- Stk11 (serine/threonine kinase 11): Stk11<tm1Tpm>/Stk11<tm1Tpm> PMID:11509733; Stk11<tm2.1Tpm>/Stk11<tm2.1Tpm> PMID:11509733
- T (brachyury, T-box transcription factor T): T<Wis>/T<Wis> PMID:12140191; T/T<+> PMID:13575656; T<Tg(MT2A-Myc)137Misu>/T<Tg(MT2A-Myc)137Misu> PMID:10723731
- Tbx6 (T-box 6): Tbx6<rv>/Tbx6<rv> PMID:4073528
- Tcf7l1 (transcription factor 7 like 1 (T cell specific, HMG box)): Tcf7l1<tm2Efu>/Tcf7l1<tm2Efu> PMID:14668413
- Tjp1 (tight junction protein 1): Tjp1<tm1Sats>/Tjp1<tm1Sats> PMID:18353970
- Vangl2 (VANGL planar cell polarity 2): Vangl2<Lp>/Vangl2<Lp> PMID:9545534; Vangl2<Lp>/Vangl2<Lp> PMID:16571627; Vangl2<Lp>/Vangl2<Lp> PMID:23406901; 1 more
- Zfp568 (zinc finger protein 568): Zfp568<chato>/Zfp568<chato> PMID:18701545
- Zic2 (zinc finger protein of the cerebellum 2): Zic2<Ku>/Zic2<Ku> PMID:18617531

Further genes annotated to more specific terms (29):
Epha2, Apc, Noto, Notch1, Cripto, Smad2, Kat2a, Zic3, Stil, Ldb1, Foxh1, Wnt3a, Shh, Amn, nt, Foxa2, Gdf3, T2, Afdn, Axin1, Csk, Col2a1, Pxn, Nodal, Chrd,
Twsg1, Rttn, Lefty2, Rbl2
